# negative regulation of glycogen biosynthetic process (GO:0045719)

Organism: Danio rerio
Source: FishEnrichr library GO Biological Process GeneRIF
Set type: genes linked to the term through PubMed papers that mention both

Genes (9):
apc, ccr7, ctnnb1, dre-mir-19b, gsk3ba, hs2st1a, mtor, ptena, wnt8a
